Stat5a (signal transducer and activator of transcription 5A) (part 1 of 7)
Mus musculus, UniBind robust binding sites

Method: ChIP-seq peaks with a well-placed motif match, within 1000 bases of a transcription start site; from most of the collection's experiments

Genes with a site, most supported first (19458):
Socs3 Irf2 Gm16675 Cish Poli Tfpt Prpf31 Gm17040 Gm31812 Crem Gbp7 Socs2 5730420D15Rik Mrpl30 Mitd1 C230024C17Rik Rnasel Ikzf4 Psmd3 ENSMUSG00000085955 Adck1 Gm5655 Mzt2 Cndp2 Arid5b
Nup153 Zfp458 Irf9 Gm37419 Bcl6 Fas ENSMUSG00000118643 Gtf2a2 Gm26876 Ifi35 Gm16008 Nsd3 Clk1 Zfp652 Zfp58 ENSMUSG00000044081 Zfp65 Gm11822 Ppm1k Pan2 Zfp455 Zfp595 Tars1 Lpp Zbp1
Wdr77 Atp5pb Gm42890 Gpr146 Zfp398 Hnrnpf Gm43863 Lsm4 Gm31718 Ifi47 Rraga Gm16174 Il18bp Zfp1 Plscr1 Arid5a Ccdc59 Mettl25 Dph3 Oxnad1 Rrn3 Ifnar2 Crebrf Ndufv1 Pum3
Cstf3 Arln 4933405D12Rik Ddx51 Noc4l Pilrb1 ENSMUSG00000106478 Etv6 Dbp Hook2 Cmc1 Gm17399 Txnrd1 Or2v1 Mir7671 Klhl28 Togaram1 Gm17039 Gm28044 Zfp953 Osbpl1a Them4 Gm12746 H4c16 Gm43969
Tial1 Gm32816 Ikzf5 Acadsb Katnb1 Kbtbd3 Aasdhppt Vwa5a Cmtm6 Akap10 Tefm F630042J09Rik Zfp429 Cast Ubxn7 Cuta Khsrp Taf4b Sting1 Stambpl1 Gm27042 Arl5b Wipf1 Traf6 Ift80
Smc4 Elovl1 Nfyc Fastk Abhd11 Zfp36 Shisa5 Il18rap Nek7 Mettl13 Rffl ENSMUSG00000086689 Zfp456 Gm28041 Poc5 Fdft1 Tpt1 Gm4285 Apobec3 Eaf2 Golgb1 Gm49599 Cd2ap Nrep Gm10549
Rbm27 Gm4013 Rps14 Tcf4 Camta1 Snrnp35 Klc3 Gm44734 Polg ENSMUSG00000108599 Nars2 C230038L03Rik Slc25a42 Dok4 Pccb Rlim Ddx52 Smc6 ENSMUSG00000113631 Erbin Tgm1 Deptor Gm9920 Plec 8430426J06Rik
1600002D24Rik Clpp Nsun6 Nr4a2 Adar Zfp933 Nfxl1 Pheta1 ENSMUSG00000104719 Zfp696 Aars1 Gm16096 Clpx Eloc D030040B21Rik Snx3 Ccm2 Irgm2 Shmt1 Atxn7l1 Arf6 ENSMUSG00000052673 Gcnt2 Rnf31 Psme2
ENSMUSG00000115762 Eny2 Nudcd1 ENSMUSG00000115332 Lrch3 Runx1 E4f1 Igfals Cyp4f17 Rab5a Micos13 Rhoq Ptpn2 A230108P19Rik Mims2 Setd7 5031434O11Rik Muc1 Gm42928 Gm42929 Czib Cnot4 Zfp94 Ppme1 C2cd3
Mrpl48 Gfod2 Dcaf1 Ubp1 Dst Kdsr Clasp1 Atf6 ENSMUSG00000053925 Rwdd1 ENSMUSG00000090230 Dhrs13 Dhrs13os Pnpo Gprc5c Gen1 L3hypdh Jkamp Dpf3 Rbm25 Atg10 Gm36245 Larp4 ENSMUSG00000100084 Atp5po
ENSMUSG00000087190 Epcam Klf9 Slc68a1 Ralgds ENSMUSG00000082152 Commd7 Slc50a1 Pde4b Gm23845 Rcan3 Steap4 ENSMUSG00000105068 Tmed5 Hspbp1 Rab6a Rnaseh2a Zfp26 Poglut3 Tor1aip2 Mfsd12 Btg1 Ppm1h Cnot6 Irf1
Gm2a Gm11574 Crppa ENSMUSG00000091007 ENSMUSG00000112545 Gm28577 Sugct Gm48500 Pinx1 Gpr180 Gm10384 Gfus Plxnb2 Socs1 Il10rb Gm38099 Ndst1 Oacyl Tnks2 Pprc1 Orc4 Mbd5 ENSMUSG00000084653 Dmac1 Nsun4
Gm43837 Emp1 Wdr11 Tspan4 Zfp317 Dcps Aqp9 Il18r1 Tnfrsf11a Ubxn4 Sec16b Gm48614 Abracl Gm30073 Pym1 Slc1a4 Rtn4 Gm11714 Cpsf4l Prkch 9230116L04Rik C230035I16Rik ENSMUSG00000113440 Zfp457 ENSMUSG00000115275
Cct5 Atpsckmt Utp23 Gm17035 Rbfox2 Nrros Tnk2 Plcxd2 ENSMUSG00000055972 Ergic1 Gm41584 Eif2ak2 Gm18087 Usp6nl Uap1l1 Wdsub1 Cd82 Gm10804 Samhd1 Dhx35 Zbtb10 Lamtor2 Gm12530 1700042G15Rik Ptafr
Cldn12 Tmem184a Gm4651 Gm17088 Mgst1 Zfp180 Catsperg1 Ctu1 ENSMUSG00000108783 Nupr1 Urah Golga7 Gm45412 Casp4 Casp12 Gm47535 1810064F22Rik Rexo2 Arih1 D730003K21Rik Myd88 Gm47136 Gulp1 Casp8 Ttll4
Gm37184 Igsf8 Supv3l1 4930507D05Rik Gm48148 Gm47591 Stat2 Gm11963 Gm12195 Igtp Eif5a Cnp Smarcd2 ENSMUSG00000086733 Mia2 Pals1 Gm11290 Gm11365 Serpinb6a Ripk1 Gm16617 Selenop Gm19303 Gsdmc Csf2rb
Smdt1 Map3k13 1300002E11Rik Usp25 Zfp119b Wac ENSMUSG00000117505 Gm49970 Gm3443 1110059E24Rik Abhd17b ENSMUSG00000117848 Gm38257 Nmi Gm13546 Rasgrp1 Gdf5 Tpd52 Gm29230 Prok1 Csf1 Lmo4 Tnc Cited4 Pdik1l
Gm13209 Ugdh Tmem248 Gm5112 2310001H17Rik Ergic2 4732416N19Rik Lipe AI987944 Gm17102 Plpbp ENSMUSG00000091154 Stox2 Galnt7 Nudt7 Zdhhc7 A130014A01Rik Gm38215 Gm37146 Tpp2 ENSMUSG00000099877 Zfp142 Bcs1l Gpr55 Shisa4
Hddc2 Frk Atp5f1d 2310011J03Rik Cradd Rnf130 Aldoc Snf8 Atp6v1c2 ENSMUSG00000112911 Gm48829 1700011B04Rik Pik3r1 ENSMUSG00000084541 Gm6986 Grhl2 Gm16136 Oplah Exosc4 Mir7213 Naga Tuba1c ENSMUSG00000087605 9530082P21Rik 4930542M03Rik
Chka Gm50266 Gm50334 Lcn2 Gm14091 ENSMUSG00000087017 Gm2979 Prcc Msto1 Gm17225 Gm43656 Gbp5 Gne Gm12863 ENSMUSG00000086683 Bsdc1 Hdac1 Fgl2 Tbc1d14 Gm40304 Srd5a3 Gm43365 Gm4876 Snrnp27 Tmem43
Chchd4 Shq1 Phc1 Gsk3a Zfp383 Scaf1 Gm44794 Gm37716 Folr1 Eif4ebp1 Gm45805 Arhgap32 Parp16 Plxnb1 Ltf Bard1 ENSMUSG00000100444 Tuba4a Atg16l1 Agap1 ENSMUSG00000087886 Hhipl2 ENSMUSG00000104022 Prox1 Hacl2
Gm19005 Tnfsf13 Med31 4930563E22Rik Gm11683 Gm25364 Pum2 ENSMUSG00000113669 Slc38a6 Macc1 Eef1e1 Clptm1l Gm15325 A630023A22Rik ENSMUSG00000115116 Spef2 Gm18092 Arf3 Gm15651 ENSMUSG00000086324 Gm29686 Nherf2 Cyp4f41-ps Zfp472 Adgrf1
Gpr108 Xdh Pcdh1 Commd9 Scg5 Gm28042 ENSMUSG00000087458 Jmjd7 B3galnt1 Lmna Dram2 Cept1 St6galnac3 Calr4 Hnrnpr Pink1 ENSMUSG00000098364 ENSMUSG00000107078 Plod3 Znhit1 Radil Cald1 Resf1 Ndufa3 Dnaaf3
Gm15545 Prmt1 Gm44815 Gm32568 Psd3 Slc38a7 Map1lc3b Zfp609 Gm47430 Phip Gm47095 Tab3 Pdha1 Slc9a4 Gm35801 Gm37760 Fzd7 Pigr Hsd17b7 3110045C21Rik Cfap126 Cr1l Gm28289 Gm48851 Gm24000
Pank3 Iba57 ENSMUSG00000081342 Fbxl20 Stat3 Plekhm1 Rab10 ENSMUSG00000114166 Rab15 Ggps1 4833439L19Rik Rsl1 Zfp874b Arl15 Sftpd Psmc6 Retreg1 ENSMUSG00000116413 Or11m3 Gm16537 Parp14 Kpna1 B4galt4 D16Ertd472e Mapk14
Mir6976 Ccnd3 ENSMUSG00000089983 Nedd4l 9130016M20Rik Plce1 Ablim1 Gm37169 ENSMUSG00000108210 Gpcpd1 Sgk2 Cp Elf2 Clcc1 ENSMUSG00000094456 Sytl1 ENSMUSG00000107036 Polr2b Noa1 ENSMUSG00000094386 Gm43302 Gbp6 Cfap251 Tmem270 Gm43588
Caprin2 Lsr Fam187b Uqcrc2 Gm45112 Hsd3b7 Gm45542 Gm45479 Sipa1l2 Pdgfd Bkgd Cox5a Gm34424 Gm16127 Slc38a3 Amigo3 Igbp1 ENSMUSG00000084047 Gpm6b Nop58 Gm29186 Steap3 AA986860 Gm37177 Gm48435
Aftph Hnrnph1 Slc22a5 Gm12341 Sf3b6 Fntb ENSMUSG00000097729 Ahsa1 ENSMUSG00000106561 Tshr Zfp459 Slc38a9 Rpp14 Sec24c Ccser2 Mcpt-ps1 Oxct1 Maff ENSMUSG00000092978 Gm5475 Mir148b Etv5 Bdh1 B3galt5 Pde9a
Cyp4f13 Ppp1r21 Gm41708 Iigp1 Synpo Hmgxb3 Sf1 ENSMUSG00000079467 R3hcc1l Fbxw4 Plekhs1 Olah Phyhd1 Morrbid Trim55 Slc44a3 A530020G20Rik Gclm Dnajc6 Mob3c Psmc2 Dnajc2 Lmbr1 ENSMUSG00000097561 Slc5a6
ENSMUSG00000101678 Gtf3c2 ENSMUSG00000054622 Gm42906 Snd1 Ahcyl2 Gm43154 Pparg Gm15873 Gmfg Zfp260 Vrk3 Zfp473 Gm44860 Rps3 Snord15a Timm44 Snord13 Bst2 Usp38 Zfp1006 Nlrx1 Plscr2 Mon1a Acvr2b
Ebp Xk Tsr2 Ikzf2 Ackr3 F5 Gm16548 Desi2 Gm28172 Angel2 Oit3 Gstt2 Bltp3b ENSMUSG00000093168 Spdl1 Mrpl22 Rpain Ift20 Tnfaip1 ENSMUSG00000085972 LOC115487808 Fbf1 Exoc7 Gm4419 Gm18726
Gm35135 Gm48224 Ift43 Cep128 Nrde2 ENSMUSG00000113737 Zfp87 Gm26965 Nudt13 Gm49256 Gm25130 Spag1 Glycam1 ENSMUSG00000089861 Gm24794 ENSMUSG00000085705 Riok2 Gm53028 Gm26885 Mir1195 Gm49991 Gm7502 Cd14 ENSMUSG00000079603 Fpgs
ENSMUSG00000081257 Mavs Psmd4 Pip5k1a Gm43149 C630043F03Rik ENSMUSG00000095676 Lypla2 Nadk ENSMUSG00000106950 Otop1 Pilrb2 Gm43495 Gm36503 Zc3hc1 ENSMUSG00000107993 Mindy4 C87436 Ipo8 2610017A05Rik Zfp324 Ceacam20 Zfp108 Akt2 Tsku
Ucp3 Pgap2 Tead1 ENSMUSG00000085945 Fam53b Ptpre Pnpla6 Dlc1 G430095P16Rik Fbxl12 Ubl5 Syncrip ENSMUSG00000081081 Huwe1 Gm38049 Mpp4 Dyrk3 Nuf2 Ahctf1 ENSMUSG00000073486 Gm47768 ENSMUSG00000082619 ENSMUSG00000112842 Timm13 Tmcc3
Gm12107 ENSMUSG00000082545 Nup88 Rph3al Slfn2 ENSMUSG00000095969 Mks1 Coasy Cyb561 4732490B19Rik Gm47713 ENSMUSG00000113249 Vipas39 Gm47730 Gm34466 ENSMUSG00000110477 1700100L14Rik Slf1 2210408I21Rik Mast4 Card6 Gm7908 Gm36738 ENSMUSG00000092494 Hmox2
Mrtfb Gm7860 Nudt3 ENSMUSG00000118157 Dxo Whr1 Fem1a Svil Epb41l4aos Gm23639 Map4k2 Pcgf5 Atrnl1 Morn5 Ndufa8 Rapgef4 A930006I01Rik Spint1 AV039307 Ttbk2 Adig Naaladl2 Scamp3 Gm55835 Selenbp1
Vps45 Rsbn1 Atxn7l2 Ank2 Zfp292 Zcchc7 ENSMUSG00000088892 Coro2a Zfp189 Mrpl50 Slc30a2 Epha8 Arhgef16 Tmem129 Tacc3 Csn1s1 ENSMUSG00000106438 Oas1c Gm43018 Nod1 Brpf1 Gm23527 Gm45510 Zfp111 ENSMUSG00000099103
Il15 Cx3cl1 ENSMUSG00000054069 Cog8 Nip7 Ldlr ENSMUSG00000097155 Ubash3b Il13ra2 Gm37127 Pfkfb2 Aldh9a1 Gm37422 Jmjd1c Sumo3 Slc41a2 Ttc41 Rassf9 Rab3ip ENSMUSG00000112627 Rap1b Mtfp1 Sparc 4930412M03Rik Tmem220
Pipox Rundc1 Gm27029 Ptges3l Polg2 Fam20a Card14 Timm9 2700049A03Rik Churc1 ENSMUSG00000113776 Gm26531 ENSMUSG00000097160 ENSMUSG00000100022 Gm47118 Syk Plk2 Hnrnpc Pbk Pibf1 Dis3 Gm16575 Pmm2 Tmem186 Sec22a
Cldn8 Wdr27 1600012H06Rik Ddx39b H2-Q4 Trim15 ENSMUSG00000090556 Fbxl17 Gm34804 Dtna Gm41693 Gm23205 Sema6a Lmnb1 1810055G02Rik Gm36608 Hnrnpul2 Ttc9c Cacfd1 Rxra Ak1 Galnt3 Gm28638 Gm13616 Gpr155
ENSMUSG00000087176 Bmf Knl1 Raly Tfap2c Slc7a11 Pdcd10 Pi4kb ENSMUSG00000073846 Tlr4 Gm12801 Skint2 Thrap3 Clic4 Gale ENSMUSG00000087646 Gm43659 Fbxl5 ENSMUSG00000087250 Oas1b 2210408F21Rik Tcaf2 Gm43999 Cacna1c Ppp1r12c
Zfp112 Ttll13 Ctsc Arap1 Trim6 Arl6ip1 Gm44703 Nfatc2ip Sigirr 2310008N11Rik Gm45349 Rwdd4a Trappc11 Gm45895 Psmb10 Il34 ENSMUSG00000085068 Gm45747 Gm45865 Acat1 Cox7a2 Rbm5 Map4 Vcf2 Gm38319
ENSMUSG00000102202 Tbc1d8 Il1rl2 Gm20257 Mettl21a Gm28982 Nfasc ENSMUSG00000095752 Coq8a Trmt11 Ube2g2 Phlda1 Tspan8 Mdm2 Slc35e4 Ahsa2 1700030C12Rik Gm47279 Dppa1 Ptrh2 Stard3 1700003D09Rik Stat5b Gm11742 Sectm1a
Odc1 Gm22748 Dcaf4 Cpsf2 Ndufb1 Akt1 Actn2 Zfp85 Pelo ENSMUSG00000093452 Cryl1 Zfp706 Gm26766 Sntb1 Slc15a2 Vps26c Gm31645 Rasgrp3 Ino80c Iws1 Ndfip1 Tcof1 Mbd2 Dym Dnmbp
Psd4 Ambra1 ENSMUSG00000085976 Kcnip3 ENSMUSG00000077004 Fitm2 ENSMUSG00000053353 Ankrd50 Serpini1 Selenbp2 Gbp3 Gng5 Cd72 Gm12503 Cyp4a32 Fam167b Snora44 ENSMUSG00000064949 Dnajc16 Sema3e Srrd Hps4 Orai1 ENSMUSG00000106555 Sbno1
ENSMUSG00000099144 Ift22 Spdye4b Rbak ENSMUSG00000097321 Pdk4 Abtb1 Gm15612 Parp11 Zfp84 Zfp568 Syne4 Klk1b11 Pih1d1 Aldh16a1 Gm44919 Cnga4 Taldo1 Cracr2b Gm45253 Slc27a1 ENSMUSG00000109587 Mt1 Ap1g1 Shfl
Slc44a2 Cbl Zw10 ENSMUSG00000105991 Neil1 Lrrc49 Gm48832 Abhd14b Hyal2 1700048O20Rik Gm49343 Gm35454 F8 Fundc2 Tceal9 Mettl21c Gm29453 Gm29358 Ankzf1 Atg9a Nos1ap Fcrlb Sbno2 Dazap1 Abhd17a
Nup107 ENSMUSG00000088924 Drg1 Zfp354a Tnip1 Larp1 Gps2 ENSMUSG00000088913 E230016K23Rik Wfdc18 Septin4 Nme1 Stac2 Cdc27 Myl4 Fn3k Gm31938 Gm33929 Numb Acot3 Serpina3g Gmds ENSMUSG00000113965 Phactr1 Mocs2
ENSMUSG00000115813 ENSMUSG00000086124 Ngdn ENSMUSG00000084465 Cox6c Gm8705 Gm1600 Rmi2 Rubcn ENSMUSG00000117373 Gm7059 Gm37555 Gm49985 Lgals12 Gm50116 4833407H14Rik Gm50100 Gm25541 Gm13421 Iftap Ccdc32 Trib3 Ubqln4 Rnf115 Polr3c
Wars2 Gm15471 Alpk1 ENSMUSG00000085295 ENSMUSG00000085558 Kti12 Pdzk1ip1 Klhdc7a Mir2139 Ski Stx18 Usp46 Shroom3 Fam216a Gpn3 Gm42731 Calu Pdia4 Arpc4 Gm45083 Wbp11 BC049715 Mzf1 Zfp428 ENSMUSG00000100111
Klk1b26 ENSMUSG00000076036 Klf13 ENSMUSG00000053358 Zfp668 Zfp646 ENSMUSG00000087876 Snx25 Gm15634 Mrpl34 Brme1 Cc2d1a Usb1 Ddx19b Kars1 Terf2ip Gm24166 Jaml Zc3h12c Man2c1 Man2c1os ENSMUSG00000095892 Atp2c1 Nkrf Plcl1
Acadl Slco4c1 Panct2 ENSMUSG00000102961 Dnm3 Vamp4 Dedd Gm47930 Pcbd1 Slc1a6 Rps15 Eef2 Helb Mars1 Zbtb39 Zc3h10 Cldn7 Nme1-nme2 ENSMUSG00000077285 Nbr1 Tex2 Adam17 Gm49586 Id2 AI463170
Gm40474 Isca2 Npc2 Serpina11 Slc25a29 Gm47751 ENSMUSG00000088189 Zfp759 Gm5086 ENSMUSG00000042590 Btf3-ps18 Tnfrsf19 1700109G14Rik Rimoc1 Gm2093 Gm7691 Txn2 Srebf2 Ppp6r2 Cpne8 Gm49728 Adgrg7 Son Mir802 Slc22a1
Gtf2h4 Abcf1 Slc29a1 Crip3 Trip10 Fez2 Tnfaip8 Gm50209 Lipk Gm24905 Itpka Snap23 Gm14164 ENSMUSG00000103513 Mcl1 Rprd2 Polr3gl Extl2 Slc30a7 Gm42777 Sdcbp Coq3 Trmo Epb41 ENSMUSG00000080615
ENSMUSG00000086769 Gm26608 Gm42966 Gm15747 Mphosph9 Mtrfr Zyx Zfp212 Hibadh Znrf2 Herc3 Nagk Tulp3 Gm26770 Zfp719 ENSMUSG00000109039 Sema4b Gm45042 Gm45634 Nod2 Tmem208 Fbxl9 Mlkl Gabarapl2 Gm7769
Upk2 Ccnb2 Gmppb Gm47064 Pir ENSMUSG00000089471 Gm37412 Farsb ENSMUSG00000113880 Gm28856 Ivns1abp ENSMUSG00000100954 Glul Teddm2 Gm32569 Gpatch2 Gm48483 Map7 Arl1 Gm4925 Rnf185 8430429K09Rik Tbrg4 Ehbp1 Mgat1
ENSMUSG00000093572 Gm12320 ENSMUSG00000106014 Fbxo33 Gm26571 Gm48062 Serpina3i Vrk1 Lgals8 Gm54771 Rgs14 Naa35 Rps18-ps4 4930555G01Rik Cep15 Gm49355 Dennd6a Gm49364 Tinf2 Gm49067 Fkbp11 Tfap4 C730014E05Rik Stx19 Sod2
Zfp960 ENSMUSG00000117007 Arhgap28 Gm49902 ENSMUSG00000114511 Prelid2 A930007I19Rik Poll Dpcd Nfkb2 Etl4 Miga2 ENSMUSG00000075416 Gm13572 ENSMUSG00000084794 Mir674 ENSMUSG00000087323 Wfdc3 Atp11b Maml3 4921511C10Rik Aph1a Agl Plppr4 Alg14
Mos Nipsnap3b Tmem268 Plin2 Cdcp2 Hivep3 Spsb1 Csn2 Tpcn1 Mir7647 Diablo Zfp113 Atp6v1f Timcc Ccdc77 Zfp444 Zfp667 Gm45206 ENSMUSG00000087981 Asah1 Cmtm2a Gm48529 Ctsh ENSMUSG00000101357 Pik3cb
Gm38344 Aste1 Nek11 Clasp2 Cmtm8 Akap17b Gm15034 Tceal8 Kdm5c Uggt1 Nab1 Gm38010 Serpinb5 Gm37163 Mir8114 ENSMUSG00000103771 Fmo2 Sde2 Gm48189 ENSMUSG00000038491 Smpd2 Ppil6 Gm47927 Ccar1 Ank3
Gm48205 Sec61g ENSMUSG00000086933 Elac2 Zkscan6 Doc2b Scpep1 Pctp Phb1 Taco1 ENSMUSG00000085255 Lgals3bp Mir6387 Mideas H2bc6 ENSMUSG00000080741 ENSMUSG00000112983 Cenpp Nol8 Zfp366 Trappc13 Trim23 Shld3 Nnt ENSMUSG00000116207
ENSMUSG00000091325 Flnb Uqcc5 Gm16137 ENSMUSG00000093387 Chkb ENSMUSG00000079242 Gm44502 Gm4544 Ppil2 Ccdc74a Bach1 Gm36199 Zfp119a Slc25a23 Gm1976 ENSMUSG00000086607 Slc66a2 ENSMUSG00000089410 Dpp3 Mrpl11 Gm50346 Tmem109 Il33 Ifit1bl1
ENSMUSG00000117827 Rexo4 Kyat1 ENSMUSG00000084143 Pla2g4d Galk2 Thbd Mybl2 Snx16 Zfp639 Gm37305 S100a10 Gm27024 ENSMUSG00000085754 Gm9408 Eif4e Mir1956 ENSMUSG00000105797 Ifne Ndc1 Cyp4a31 Arid1a Mul1 Per3 Ints11
Cptp 9130230L23Rik Yipf7 Csn1s2b Gm19619 Gm43855 Grk3 Gm42907 Kntc1 Rsrc2 ENSMUSG00000087846 ENSMUSG00000108185 Ghrl Gm44033 Pex26 Ercc1 Gemin7 Gm44706 Tmc5 Gm18561 Gm22551 Inpp4b Gm45363 Aktip Gm20694
Mlycd Banp Gm27011 Cadm1 C920006O11Rik Gm16004 Acp3 Trex1 ENSMUSG00000083908 Il1r1 Gm37737 Mrpl44 Pla2g4a Mr1 Gm5781 Ddx56 Timd2 Usp22 Eif4a1 ENSMUSG00000080701 Rpl9-ps1 Lpo ENSMUSG00000089404 Ubald2 Dhrs7
Abcd4 Gm47754 Tfap2a Gm47603 Gm5458 Ang2 Gmpr2 Nedd8 Stc1 ENSMUSG00000114833 Slc25a30 9330188P03Rik Dock9 Fyb1 ENSMUSG00000099295 Gm49422 Gga1 Gm49539 Trabd 1810021B22Rik Ncaph2 Lmf2 Lmbr1l Aaas Gm36246
Ehhadh Gm5165 Msrb1 Cdkn1a Cd320 Slc25a27 Cyp39a1 Tbc1d5 Gm18648 Man2a1 Mtcl1 Iigp1c Mbd1 Acaa2 Ppp2r5b Fen1 Tmem258 Gm41821 Rpp38 Il36g Surf6 Clp1 Slc52a3 Bcl2l1 Lbp
Gm14321 Pld1 Fundc2b Ccnl1 Gm36973 Il6ra Gm42809 ENSMUSG00000104685 Gm42677 ENSMUSG00000092666 Junos 0610043K17Rik Scp2 Ccdc163 Mmachc ENSMUSG00000085203 Gm25323 Plekhn1 Prkag2 Slc2a9 Fam114a1 Mir574 Prol1 Gm15777 Ccdc121rt3
ENSMUSG00000094377 4933404O12Rik Spacdr Wipi2 Gm19272 Sval2 Tax1bp1 Gm43966 Mitf Zfp78 Kcnk6 Garre1 Gm45713 Flt3l Plekha4 Ppp1r15a Nipa2 ENSMUSG00000087178 Adamtsl3 Nup98 Lyrm1 Grk1 Ash2l ENSMUSG00000110289 Ciao2b
ENSMUSG00000094676 Mir100 Gm48742 Rora Gm47427 Fate1 Gm37535 Gm37931 ENSMUSG00000099364 Elf3 Esr1 Epb41l2 Dnajb12 Tspan31 A730063M14Rik Rack1 Rapgef6 Usp32 ENSMUSG00000085586 ENSMUSG00000093004 Dnmt3a Mdga2 Trip11 ENSMUSG00000093579 Serpina3h
Vps41 Gm34084 Ippk Cdk7 ENSMUSG00000096793 Socs4 Gtf2f2 ENSMUSG00000093684 Emc2 Gm10373 Dennd3 Apol6 Ift27 Gm49694 ENSMUSG00000098745 ENSMUSG00000115931 Hdac7 Cox14 Slc12a8 Timmdc1 Zpld1 Gm49226 Cfap298 ENSMUSG00000116607 Rgmb
Slc37a1 Gm50046 Rpl7l1 ENSMUSG00000117375 ENSMUSG00000097324 Syvn1 Mark2 Tut1 Gcnt1 Entpd1 Chuk Arrdc1 Mir5128 Gorasp2 Acp2 ENSMUSG00000086206 ENSMUSG00000087473 Duoxa1 Ncaph Zfp1001 ENSMUSG00000084033 Uckl1 Gm38080 4930577N17Rik ENSMUSG00000102808
ENSMUSG00000085174 Tmem144 Sh3d19 Dpm3 Prmt6 Ints12 Gstcd Pnisr Rars2 Orc3 Gm12492 Slc31a2 Gm12607 Txlna Gm29942 Pafah2 Cad Klf3 N4bp2 ENSMUSG00000106978 G3bp2 Hsd17b11 Rps19-ps8 ENSMUSG00000096243 Gm43579
Tes Arhgef5 Gm44731 Hnrnpa2b1 Gm43982 Zfp446 Nop53 ENSMUSG00000093249 Sympk Foxa3 Polr1g Zfp235 Cxcl17 2200002D01Rik Gm44811 Gm44950 Coa4 Fam168a Rhog ENSMUSG00000110127 Gm10719 Zfp846 H2ax ENSMUSG00000105072 Gm48853
4930550C14Rik Gpx1 Gm48038 Mir5103 ENSMUSG00000102336 Cflar Gm37262 Rnu4atac ENSMUSG00000107722 Ptpn4 Mdm4 Gm29257 Sft2d2 Pogk Spata17 Fbxo30 ENSMUSG00000097007 Adat2 Pex3 ENSMUSG00000111055 Upb1 Rdh16 Tlx3 Gm12116 Gm26542
Ncbp3 Mnt Dbil5 Gemin4 Myo19 Pigw Gm9796 Tmub2 St6galnac1 Slc38a10 ENSMUSG00000085636 Prkar2b Mis18bp1 ENSMUSG00000113898 Papola Arid4b Pou6f2 Zfp322a Isca1 ENSMUSG00000089875 Map3k1 ENSMUSG00000085204 ENSMUSG00000094706 Pbrm1 Gm49252
Gm15601 ENSMUSG00000114985 Ap1g2 Tbc1d4 Ipo5 Prickle1 Lalba Prkag1 Mir365-1 Ube2l3 4932412D23Rik ENSMUSG00000097139 Ier3 Gm25008 Ubxn6 Egr1 Spink10 Sf3b2 Gm50203 Tmem138 Cyb561a3 Tctn3 Chrna1os Nat10 Mpped2
Pigu Mir695 Dnajc5b Gm37170 Selenot Slc33a1 Stxbp3 Zfp46 Cdk5 D5Ertd579e ENSMUSG00000106538 Scfd2 ENSMUSG00000072852 Csn1s2a AI480526 Gm15739 Tmem168 Tmem209 Ssmem1 Skap2 Gm44077 Gm19165 Cct7 Pradc1 Gm45901
ENSMUSG00000107989 Mir8113 Kcnj8 Zfp74 Anapc15 Fhip1b Far1 Eef2k Kctd13 Bet1l Ric8a Gm45785 Cars2 Gm29243 Gm15656 Gm38379 Irf8 Galnt2 Srpra Foxred1 ENSMUSG00000087047 ENSMUSG00000111726 Pdcd7 Copb2 ENSMUSG00000051074
Ftsj1 Ddx3x Gm15232 Gm26187 Gm36970 Rab17 Mcm6 B3galt2 Aig1 2310057J18Rik Cdk19 Ddx50 Gm31763 Gm10271 Polr2a Gabarap Mir6927 Krt10 Gm11940 Strada Srsf5 ENSMUSG00000112880 Acot1 D130020L05Rik Psma2
Mrpl32 Gm34354 Gm5084 Tbca Gm3115 Gm3727 ENSMUSG00000091676 ENSMUSG00000089785 Gm49034 ENSMUSG00000077661 Gm19510 Atf4 Xpnpep3 St13 Scaf11 Prpf40b Dop1b Gm49780 Psmb8 Cenpq Mmut Gm18581 ENSMUSG00000117473 Stard4 ENSMUSG00000117926
Isoc1 Men1 Gm6192 Ints5 Eml3 Rom1 Sdhaf2 Cpsf7 Acbd5 Tanc1 Tank Scrn3 Cirsr ENSMUSG00000081801 Gm13905 Ivd Ehd4 Snrnp200 1810024B03Rik Polr1b Sptlc3 Kat14 Pet117 Zfp442 Asxl1
ENSMUSG00000087129 Ca13 Fat4 Hspa4l Mbnl1 Gstm6 Fam241a Ttpa Tnfsf15 Nfib Mysm1 ENSMUSG00000086251 Tmem59 Tceanc2 Map3k6 Crybg2 Noc2l Acox3 Tmem116 Erp29 Asl Ica1 Fezf1 Adipor2 Grcc10
Rnu7 Pzp2 Crebl2 Kmt5c Gm24537 Isoc2b Apoc4 Zfp93 Zfp607b Zfp790 Ints4 Trim30a Gm45885 Nlrp10 Eif3f Bola2 Slx1b Inpp5f Tssc4 ENSMUSG00000098859 ENSMUSG00000099151 Sorbs2 Slc5a5 Pkn1 Samd1
Or8g21 Gramd1b Scn2b Adam10 Hmgcll1 Gm26903 Ibtk ENSMUSG00000103715 Rad54l2 Klhdc8b Qars1 Arih2 Gpd1l Acaa1a ENSMUSG00000092042 Pls3 ENSMUSG00000097797 Hibch Ccdc150 A630095N17Rik Psmd1 9430060I03Rik Gm37954 Gm25336 Psen2
Cd46 Ncoa7 Rpf2 ENSMUSG00000111293 LOC100504180 ENSMUSG00000111349 Wap Mir22hg Bltp2 Gm11496 Arhgap23 Fdxr Tmem94 Cpsf3 ENSMUSG00000062352 Gm16267 Psma6 Ppp4r3a Pgbd1 ENSMUSG00000085788 H3c7 Gm48766 Gm47734 9530014B07Rik AI197445
Gm37427 Gm8050 Tkt Gm15765 Ptk2b Gm41206 Ubac2 ENSMUSG00000102112 Mtmr12 Slc25a17 ENSMUSG00000077443 Prr13 Prodh Hacd2 ENSMUSG00000116840 Parp9 Dtx3l ENSMUSG00000116644 Zscan10 Gm49993 Gm49992 Gm50096 ENSMUSG00000065145 Fchsd1 Gm23119
Rpl17 Snord58b ENSMUSG00000076136 Gm45116 Gm34432 Atad1 Btrc ENSMUSG00000114673 Tor1b Cutal Gm44443 Ldlrad3 ENSMUSG00000083495 Ovol2 ENSMUSG00000084837 Rbbp9 2500004C02Rik Gm14225 Gm826 ENSMUSG00000080415 Gm5148 Gm37229 Gpatch4 Trim45 ENSMUSG00000088185
Gm43435 Arhgef38 ENSMUSG00000105811 Rpl9-ps8 Lyn Mob3b Tzmp1 Topors Ndufb6 Erp44 Invs Gm12808 Fgr Tmem33 Sec31a Zscan21 Impdh1 Tmem176b Tmem176a Rnf181 Suclg1 Klf15 Aldh1l1 Cdca3 Usp5
ENSMUSG00000063171 Chaserr Fes ENSMUSG00000109171 Trim3 Sbf2 ENSMUSG00000108551 Gm39090 Krtap5-26 Ssbp4 Noazfp Ces1d Hoatz Gm47986 Mir6385 Gm47147 Lactb2 Ankrd39 Mrps9 ENSMUSG00000094655 Xrcc5 Ilkap Mir149 Gm28857 Ddx59
9230116N13Rik Prrc2c Uck2 ENSMUSG00000102909 Cox20 ENSMUSG00000086350 Mtarc2 Bclaf1 ENSMUSG00000069713 Sgk1 Apba3 Gm38560 ENSMUSG00000111926 Mettl1 Rps26 Pno1 Dnaaf10 C1d Wdpcp Mdh1 Rps27a Clhc1 Ublcp1 Skp1 ENSMUSG00000065676
Proca1 ENSMUSG00000064856 ENSMUSG00000085360 Gm36495 Riox1 Gm8385 Btbd7 Crip2 Kif27 Gm8288 Lysmd3 D830030K20Rik Gm21103 Oxsm Lrmda ENSMUSG00000102151 Polr3d Mir320 Gm48970 Mbnl2 Ptp4a3 Rbx1 Dennd6b Mcrs1 1700120C14Rik
Gm49474 Rarg Calcoco1 Crkl Liph ENSMUSG00000087066 Krtap26-1 Jmjd8 ENSMUSG00000066170 Btbd9 Gm50240 ENSMUSG00000117011 Lrg1 Gtf2f1 ENSMUSG00000109739 Eml4 Mir145a Cxxc1 ENSMUSG00000088689 Haus1 Gm50195 Syt12 Lrfn4 Gm54798 Myrf
Prpf19 Nt5c2 Prpf18 Arhgap21 Enkur Thnsl1 Card9 Slc25a25 Dab2ip Scn2a Ubr1 Zfp661 Smim26 Gm24411 Snhg17 Zmynd8 Stx16 Rbis ENSMUSG00000093507 Gm43233 Dpy19l4 Nbn Dnaja1 Mir207 Mier1
ENSMUSG00000082468 Tmem222 4933427I22Rik Steap1 Insig1 Dnajb6 ENSMUSG00000053121 ENSMUSG00000082365 Gm38102 ENSMUSG00000104932 Gm42626 ENSMUSG00000106674 Gm23231 Zc3hav1 Ggct Lancl2 Rpia Aup1 Htra2 Rassf4 ENSMUSG00000107578 Tmc4 Psg25 Gm26935 Stard5
Gm14376 ENSMUSG00000089956 4833411C07Rik Gatad2a Trmt1 Adgrg1 Dcun1d5 Med17 Polr2m Ccdc71 Zfp445 Gm5135 Gsta3 ENSMUSG00000089906 Inpp1 Coq10b Neu2 Gm19582 Sh3bp4 ENSMUSG00000102009 Mlph Tsn Gm37101 Vsig8 Ccdc162
Zwint Snrpd3 Gucd1 Gm30262 Gm47899 Mir6917 Cobl Rab1a Tbc1d9b 1810065E05Rik Mettl16 Myo18a Utp6 Slc35b1 Gm29477 Grn ENSMUSG00000085985 Cdr2l Gm47431 Gm22973 Wdr89 Klf6 Zscan12 H3c6 Prl6a1
Arl10 Gm8447 ENSMUSG00000091400 Glt8d1 Spcs1 Slc7a7 ENSMUSG00000100162 Sacs Ccdc25 Olfm4 Zfp622 ENSMUSG00000115715 Gm49097 Sack1a Tmem71 Zfp623 Adck5 Snu13 Litaf Pcyt1a Iqcb1 Igsf11 Gtpbp8 Fam3b Mrpl18
Tcp1 Zfp945 Ndufv3 Mad2l1bp Cyp1b1 Map3k8 4833419F23Rik Reep5 Fam13b Gramd2b Napg Gm50256 Aldh3b1 Otub1 Scd3 Rbms1 Ctnnd1 Gm13996 Mapda Lcmt2 Ppip5k1 Oser1 ENSMUSG00000099632 Afg2a Nudt6
Rorc Arnt Zfp697 Slc16a1 Leprot Kdm4a Tmem125 Phactr4 ENSMUSG00000094359 Pramel12 Gm43141 Gm43809 Gm40314 Csn3 Utp3 Gm15844 Gm14508 Ddx54 Rita1 Srrt Bet1 Sdhaf3 Gm26774 Smim30 1110019D14Rik
Aoc1 Pex5 Cops7a Styk1 B9d2 Ccdc97 Samd4b Zfp146 Gm5113 Gtf2h1 Hps5 Whamm Homer2 Gm16638 ENSMUSG00000109968 Aldoa Phkg2 Gm28198 Gm9358 LTO1 Bc1 Rps23rg1 Prag1 Tma16 Zfp866
Babam1 Ap1m1 Arhgap10 ENSMUSG00000097882 ENSMUSG00000098534 Psmd7 Cmtr2 Dync2h1 Gm20416 Pate6 ENSMUSG00000098847 Rps25 Trappc4 Mpzl2 ENSMUSG00000111669 Ubl7 Gm47676 Snhg5 Gm37545 Ptpn23 Klhl18 Cxcr6 Rbm3 Rbm3os Sulf1
Xkr9 Inpp4a ENSMUSG00000102231 Cracdl Slc39a10 ENSMUSG00000103030 Rnf25 Stk36 Trip12 Tada1 Ndufs2 Gm31728 Cnih4 Phactr2 ENSMUSG00000097086 Tspyl1 ENSMUSG00000097742 Sec63 Gm29684 ENSMUSG00000112711 Fam161a Irgm1 Dhrs7b Tvp23b Slc25a35
Nufip2 Psmd11 Nol11 Hid1 Jmjd6 Mettl23 ENSMUSG00000043993 Sectm1b Sypl1 4933406C10Rik Eif2s1 ENSMUSG00000098601 ENSMUSG00000103301 Brf1 ENSMUSG00000053499 H4c3 Gm34639 ENSMUSG00000113492 B230219D22Rik Zfp748 9430065F17Rik 4833420G17Rik Actr8 4933425B07Rik Gm49319
Naa30 Mrpl52 Acin1 1700123O20Rik Lpar6 ENSMUSG00000100287 C030006K11Rik Rpap3 Tmbim6 Smim22 Yars2 Gm49756 Adamts5 Synj2 Zfp51 Gm49691 Spsb3 Nubp2 ENSMUSG00000097714 Stk38 Ndc80 Mettl4-ps1 Dpy30 Gm30117 Fem1c
Fech Ccdc85b Gnaq Aldh18a1 Rrp12 Gm30381 Grk5 ENSMUSG00000080820 Il15ra Pnpla7 Rnf224 Zbtb34 Gm13613 Ift70a2 ENSMUSG00000070794 Elp4 Immp1l Gm37790 Larp1b Gm42813 Gatb ENSMUSG00000085527 Mrpl24 Gm43542 Ppcs
Zmynd12 ENSMUSG00000101493 Fhad1 Prdm2 Steap2 Agbl5 Rfc1 Gm43599 Cops4 2210016L21Rik Polr1d Gm26696 Lncpint Slc37a3 Dusp11 4930553P18Rik Gfpt1 Pdzrn3 Bhlhe40 Thumpd3 Gm43868 Tapbpl Dhx34 Fbxo17 AW146154
Fzd4 Or52b2 Plekha7 Eif3c Gm25579 Inpp5a Echs1 Chid1 Cfap97 Nat1 Mir7069 Chd9 Osgin1 Rbm34 Sesn3 Hephl1 ENSMUSG00000097701 Zfp202 Gm47887 2010001M07Rik Atosa Tmod3 ENSMUSG00000065037 Gm36927 ENSMUSG00000094263
ENSMUSG00000094179 Gm36958 Mapkapk3 Fyco1 Gm25915 Gm28287 ENSMUSG00000061863 Fbxo36 Swt1 Trmt1l 4930523C07Rik ENSMUSG00000104111 Gm36975 Gm37748 Gm37542 Atf3 Mtfr2 Arg1 ENSMUSG00000112758 Ppa1 Lss Ncln Prdm4 Hsp90b1 ENSMUSG00000092686
Gm10741 Xpot Dgka Tmed4 ENSMUSG00000085772 Ttc1 Gm12185 Top3a Smcr8 Tmem11 Tnk1 Wsb1 Rdh14 F730043M19Rik Atp6v1d Vti1b Gm17139 Gm266 Mir6940 Bloc1s5 Gm47400 Gm47805 Zfp729a ENSMUSG00000114923 Cox7c
ENSMUSG00000091227 E330034G19Rik Exoc5 Mettl3 Dad1 Abhd4 Gm48299 Epsti1 Diaph3 Oxr1 ENSMUSG00000116289 Eef1d Tigd5 Cbx5 Copz1 Dnaaf8 Mettl22 Eif4a2 4632428C04Rik Nectin3 Ifnar1 Srrm2 Taf11 Pim1 Agpat1
H2-D1 Gm20483 Gm18068 Dsg2 Zfp35 Wdr36 E230025N22Rik Lars1 Dctn4 Fbxo38 Atp5f1a Vps51 Tmem179b Ms4a6d Or5a3 ENSMUSG00000118236 Gm37975 Ggta1 Cobll1 Gm26558 Agps Ube2e3 Dnajc10 Gm10800 ENSMUSG00000082369
Pygb Rbck1 Rab33b Gm38160 ENSMUSG00000103905 Tmem154 Glt28d2 Gm37240 ENSMUSG00000106508 Gba1 Vps72 Igsf3 Gstm7 ENSMUSG00000086679 Mcub Kyat3 Ddah1 Dnajb4 Ubap1 Ttc22 Yars1 S100pbp Snora16a ENSMUSG00000105911 Mir7227
